Inward rectifier potassium channel Kir3.2 (KCNJ6)
Therapeutic Target Database, literature-reported target

Gene: KCNJ6
Synonyms: Potassium channel, inwardly rectifying subfamily J member 6; KCNJ7; KATP2; KATP-2; Inward rectifier K(+) channel Kir3.2; GIRK2; GIRK-2; G protein-activated inward rectifier potassium channel 2; BIR1
Class: Inward rectifier potassium channel
Function: This potassium channel may be involved in the regulation of insulin secretion by glucose and/or neurotransmitters acting through G-protein-coupled receptors. Inward rectifier potassium channels are characterized by a greater tendency to allow potassium to flow into the cell rather than out of it. Their voltage dependence is regulated by the concentration of extracellular potassium; as external potassium is raised, the voltage range of the channel opening shifts to more positive voltages. The inward rectification is mainly due to the blockage of outward current by internal magnesium.

Drugs by highest clinical status
Investigative: F3 (inhibitor (gating inhibitor)); PIP2 (activator)
